Transcription factor: CTCFL (CCCTC-binding factor like) (part 6 of 7)
Species: Homo sapiens
Database: UniBind robust binding sites
Method: ChIP-seq peaks with a well-placed motif match, within 1000 bases of a transcription start site; from most of the collection's experiments

Genes with a site, most supported first, continued:
GCC2, RANBP2, CCDC138, ENSG00000259863, SH3RF3, SEPTIN10, SOWAHC, NPHP1, MTLN, BUB1, LOC105373554, ACOXL, ANAPC1, TMEM87B, AC093675.1, FBLN7, ZC3H8, RGPD8, PSD4, ENSG00000234174, PAX8-AS1, PAX8, ENSG00000225398, PGM5P4-AS1, MIR1302-3,
ENSG00000287165, WASH2P, RABL2A, RPL23AP7, LINC02936, SLC35F5, ACTR3, ACTR3-AS1, AC110769.2, DPP10, DPP10-AS1, HTR5BP, ENSG00000290590, INSIG2, ENSG00000226856, LINC01956, EN1, STEAP3, DBI, C2orf76, TMEM37, SCTR, CFAP221, TMEM177, RALB,
INHBB, LOC124907880, RNU4ATAC, ENSG00000265451, CLASP1, NIFK-AS1, NIFK, CNTNAP5, CNTNAP5-DT, GYPC, BIN1, CYP27C1, ERCC3, AC068282.1, MAP3K2, MAP3K2-DT, MIR4783, IWS1, ENSG00000272789, SFT2D3, WDR33, POLR2D, AMMECR1L, AC012306.2, SAP130,
UGGT1, ENSG00000289982, LINC01856, ENSG00000291116, RAB6C, RAB6C-AS1, CCDC74B, NOC2LP1, ENSG00000223349, ENSG00000290700, AMER3, LOC124907890, ARHGEF4, ARHGEF4-AS1, SMIM39, PLEKHB2, RAB6D, AC073869.5, ENSG00000214077, CCDC74A, ENSG00000204434, CDRT15P3, LOC100859919, ENSG00000226886, LYPD1,
NCKAP5-AS2, AC092623.1, MGAT5, TMEM163, ENSG00000287463, RAB3GAP1, R3HDM1, ZRANB3, LCT-AS1, DARS1, DARS1-AS1, SPOPL, ENSG00000228043, NXPH2, QTMAN-AS1, QTMAN, ENSG00000273537, ENSG00000277444, ENSG00000232606, ENSG00000287115, KIF5C, ENSG00000231079, LYPD6B, ENSG00000224337, RBM43,
ARL5A, CACNB4, AC079790.1, ARL6IP6, PRPF40A, GALNT13, KCNJ3, AC061961.1, AC074099.1, NR4A2, GPD2, ERMN, PKP4-AS1, TANC1, WDSUB1, BAZ2B, BAZ2B-AS1, CD302, AC009961.4, LY75, LY75-CD302, PLA2R1, RBMS1, MIR4785, PSMD14,
PSMD14-DT, TBR1, AC009487.1, AC009487.3, ENSG00000226121, DPP4, ENSG00000230918, GRB14, SCN3A, GALNT3, AC009495.3, ENSG00000236107, B3GALT1, AC073050.1, CERS6, LRP2, PHOSPHO2, CFAP210, ENSG00000213160, SSB, LINC01124, SP5, AC007405.2, CYBRD1, SLC25A12,
DLX1, DLX2, DLX2-DT, PDK1, ENSG00000225205, RAPGEF4, RAPGEF4-AS1, LOC100289479, ENSG00000270799, OLA1, LINC01305, SP9, CIRSR, SCRN3, GPR155, ENSG00000226853, WIPF1, CHN1, AC093459.1, LNPK, HOXD12, HOXD11, HOXD10, HOXD9, ENSG00000237380,
HOXD4, HOXD3, ENSG00000226363, HOXD1, HAGLR, MIR7704, AGPS, AGPS-DT, IFT70B, PRKRA, PJVK, FKBP7, PLEKHA3, ENSG00000237298, SESTD1, ZNF385B, MIR1258, CERKL, ZNF804A, LOC105373780, ZC3H15, ITGAV, FAM171B, WDR75, ENSG00000288866,
ANKAR, PMS1, ORMDL1, INPP1, MFSD6, NAB1, AC006460.2, MYO1B, MYO1B-AS1, NABP1, ENSG00000288900, TMEFF2, SLC39A10, HECW2, GTF3C3, PGAP1, ANKRD44, ENSG00000225979, SF3B1, HSPE1, HSPD1, HSPE1-MOB4, MOB4, MARS2, BOLL,
SEPHS1P6, SGO2, BZW1, BZW1-AS1, ORC2, ENSG00000183308, CASP8, STRADB, TRAK2, CATSPERT, TMEM237, AC007279.2, ALS2, ENSG00000289026, SUMO1, BMPR2, AC064836.3, ENSG00000289490, ENSG00000240761, NBEAL1, ABI2, AC080075.1, RAPH1, PARD3B, NRP2,
INO80D, NDUFS1, EEF1B2, ENSG00000277502, ZDBF2, ADAM23, CCNYL1, PLEKHM3, PIKFYVE, ENSG00000228380, PTH2R, ARPC1BP1, UNC80, KANSL1L, AC006994.2, ACADL, LANCL1, IKZF2, AC079610.1, SPAG16, ENSG00000196096, BARD1, SNHG31, LINC00607, PECR,
TMEM169, MARCHF4, ENSG00000233143, ARPC2, AAMP, PNKD, RNF25, STK36, WNT6, WNT10A, LOC124906119, CDK5R2, FEV, CRYBA2, MIR375, CFAP65-AS1, IHH, ZFAND2B, ABCB6, ANKZF1, ATG9A, TUBA4A, TUBA4B, DNAJB2, PTPRN,
RESP18, ENSG00000232789, DES, AC053503.5, ASIC4, CHPF, TMEM198, OBSL1, SLC4A3, EPHA4, AC079834.2, CT75, RNF228, SGPP2, MOGAT1, ACSL3, AP1S3, WDFY1, ENSG00000286239, MRPL44, SERPINE2, CUL3, DOCK10, RHBDD1, ENSG00000290086,
COL4A4, COL4A3, MFF, MFF-DT, DAW1, ENSG00000183514, DNER, SLC16A14, ENSG00000279964, ENSG00000235013, SPATA3, ARMC9, AC017104.1, NUCLEOLIN, LINC00471, ENSG00000277986, COPS7B, PDE6D, DIS3L2, ENSG00000230122, ECEL1P2, ENSG00000204121, AC068134.2, ECEL1, GIGYF2,
NGEF, USP40, HJURP, MSL3P1, SH3BP4, COPS8, COPS8-DT, LRRFIP1, RBM44, RAMP1, UBE2F, UBE2F-SCLY, SCLY, ESPNL, ILKAP, LINC02610, AC012485.1, IFT54, AC016999.1, AC093802.2, COPS9, OTOS, MIR149, GPC1-AS1, AC124862.1,
CAPN10, CAPN10-DT, ENSG00000276949, ENSG00000274977, KIF1A, UICLM, SNED1, MTERF4, ENSG00000289253, PPP1R7, PASK, FARP2, STK25, ENSG00000289555, BOK, LOC105373974, ATG4B, THAP4, DTYMK, ENSG00000235351, D2HGDH, AC114730.1, PDCD1, NRSN2-AS1, NRSN2,
TBC1D20, CSNK2A1, TCF15, SCRT2, ENSG00000270299, FAM110A, RSPO4, PSMF1, AL110114.1, TMEM74B, ENSG00000274269, FKBP1A, ENSG00000274322, MIR6869, SIRPA, AL117335.1, ENSG00000226644, ENSG00000286022, AL121899.4, EBF4, CPXM1, PCED1A, VPS16, MRPS26, OXT,
DDRGK1, ITPA, ENSG00000289494, SLC4A11, AL109976.1, ENSG00000288577, ATRN, ADAM33, HSPA12B, ADISSP, SPEF1, PANK2, ENSG00000229539, RNF24, ADRA1D, PRNP, RASSF2, SLC23A2, PROKR2, CRLS1, MCM8-AS1, FERMT1, SYNCRIPP1, BMP2, ENSG00000182621,
PLCB4, SNAP25, SNAP25-AS1, MKKS, AL050403.2, BTBD3, TASP1, ESF1, NDUFAF5, SEL1L2, MACROD2, KIF16B, ENSG00000273998, PCSK2, AL359511.3, BFSP1, DSTN, SNX5, MGME1, OVOL2, KAT14, PET117, ZNF133, SLC24A3, ENSG00000287430,
AL136090.1, NAA20, INSM1, RALGAPA2, ENSG00000258197, ENSG00000289590, NKX2-2, ENSG00000289431, LINC01726, PAX1, LINC00261, FOXA2, SSTR4, THBD, CD93, NXT1, ENSG00000234832, LINC01431, CST9, CST3, SYNDIG1, ACSS1, VSX1, LOC284798, ABHD12,
GINS1, NINL, NANP, ZNF337-AS1, ENSG00000236542, ENSG00000175170, ENSG00000227195, ENSG00000283123, ENSG00000282995, RNA5SP532, MCTS2, HM13-IT1, HM13-AS1, ID1, ENSG00000289875, COX4I2, TTLL9, DUSP15, XKR7, HCK, TSPY26P, KIF3B, ENSG00000287850, ASXL1, NOL4L,
ENSG00000286311, COMMD7, ENSG00000285382, MAPRE1, CDK5RAP1, ENSG00000288878, SNTA1, CBFA2T2, NECAB3, AL121906.1, PXMP4, CHMP4B, ZNF341-AS1, RALY, RALY-AS1, EIF2S2, RPS2P1, XPOTP1, AHCY, ITCH, ENSG00000289720, DYNLRB1, MAP1LC3A, PIGU, TP53INP2,
NCOA6, ACSS2, EDEM2, AL356652.1, MMP24, ENSG00000279253, MMP24OS, ENSG00000235214, EIF6, SACK1C, GDF5, CEP250, SPAG4, ROMO1, NFS1, RBM39, ENSG00000289872, PHF20, AL035420.1, NORAD, AL035420.3, EPB41L1, ENSG00000232406, DLGAP4, TGIF2,
DLGAP4-AS1, TGIF2-RAB5IF, RAB5IF, MROH8, MANBAL, BLCAP, AL109614.1, CTNNBL1, SNORA71D, RALGAPB, SLC32A1, ACTR5, PLCG1, PLCG1-AS1, ZHX3, LPIN3, EMILIN3, CHD6, PTPRT, PTPRT-DT, SRSF6, ENSG00000288000, IFT52, Z98752.4, MYBL2,
TOX2, OSER1, OSER1-DT, GDAP1L1, SERINC3, PKIG, ADA, RIMS4, YWHAB, AL008725.1, PABPC1L, KCNS1, ENSG00000243995, LOC105372630, MATN4, PIGT, LOC107987282, UBE2C, TNNC2, SNX21, PLTP, SLC12A5, SLC12A5-AS1, RPL13P2, SLC35H1,
LOC124904917, ZNF334, SLC13A3, TP53RK, ENSG00000271784, EYA2, AL354813.1, SULF2, CSE1L, CSE1L-DT, STAU1, ENSG00000283529, ENSG00000290421, PTGIS, B4GALT5, SLC9A8, SPATA2, LINC01270, PTPN1, PARD6B, DPM1, MOCS3, KCNG1, ATP9A, TSHZ2,
CYP24A1, CBLN4, MC3R, MIMS2, AURKA, CSTF1, RTF2, TFAP2C, BMP7, LOC112268270, SPO11, RAE1, ENSG00000218018, ANKRD60, RAB22A, ENSG00000291067, APCDD1L, APCDD1L-DT, STX16, STX16-NPEPL1, ENSG00000215440, ENSG00000225806, NELFCD, ENSG00000285091, ATP5F1E,
ENSG00000289837, PRELID3B, EDN3, PHACTR3, ENSG00000228340, CDH4, BX640515.1, MIR3195, MTG2, ENSG00000289537, HRH3, ENSG00000130703, LAMA5, RPS21, RPS21-DT, ENSG00000275437, GATA5, ENSG00000174403, MIR1-1HG, MIR1-1, MIR133A2, NTSR1, MRGBP, COL9A3, TCFL5,
AL117379.1, SLC17A9, BHLHE23, ENSG00000125514, LINC01056, ENSG00000225978, HAR1B, ENSG00000274915, MIR3196, NKAIN4, FLJ16779, ARFGAP1, CHRNA4, KCNQ2, SRMS, FNDC11, HELZ2, GMEB2, MHENCR, TNFRSF6B, LIME1, ENSG00000273047, SLC2A4RG, ABHD16B, MIR1914,
UCKL1-AS1, ZNF512B, TCEA2, OPRL1, RGS19, LKAAEAR1, MYT1, PCMTD2, IL9RP5, LOC102724594, LOC102724652, TPTE, ANKRD20A11P, RNA5SP488, RBM11, HSPA13, CHODL, NCAM2, LINC01692, MIR155HG, ATP5PF, GABPA, CYYR1, ADAMTS1, ADAMTS5,
HEMK2, RWDD2B, ENSG00000232118, TIAM1, TIAM1-AS1, MIS18A, CFAP298, CFAP298-TCP10L, SYNJ1, PAXBP1-AS1, PAXBP1, EPCIP-AS1, OLIG1, AP000282.1, IFNAR2, IFNAR2-IL10RB, ENSG00000223799, IL10RB, IFNAR1, ENSG00000289238, TMEM50B, GART, SON, ITSN1, ENSG00000237945,
SLC5A3, MRPS6, ENSG00000272657, KCNE1, CLIC6, LINC01426, ENSG00000159216, SETD4, ENSG00000236677, CBR1, ENSG00000289001, LOC105369306, CBR3, CBR3-AS1, DOP1B, MORC3, AP000692.2, CHAF1B, CLDN14-AS1, ENSG00000289221, SIM2, AP000697.1, RIPPLY3, AP001432.1, VPS26C,
AP001412.1, ERG, ENSG00000205622, PSMG1, AF129408.1, GET1-SH3BGR, LCA5L, SH3BGR, B3GALT5, B3GALT5-AS1, PCP4, FAM3B, MX1, ENSG00000184012, MIR6814, RIPK4, ENSG00000289513, C2CD2, UMODL1-AS1, RSPH1, RSPH1-DT, WDR4, NDUFV3, PKNOX1, U2AF1,
ENSG00000286549, AP001046.1, LINC01679, CSTB, AATBC, AGPAT3, AIRE, ENSG00000230061, LOC124905069, LOC124905068, LRRC3, LRRC3-DT, ENSG00000228709, TSPEAR, UBE2G2, ENSG00000236519, PTTG1IP, ENSG00000289009, LINC00163, AL133499.1, POFUT2, ENSG00000223768, BX322557.2, COL18A1-AS2, PCBP3,
LOC101928796, COL6A2, ENSG00000227438, FTCD, C21orf58, ENSG00000289511, FRG1FP, ENSG00000283023, ENSG00000225293, HDHD5-AS1, CECR2, BID, TUBA8, USP18, FAM246C, AC004471.2, ESS2, GSC2, CLTCL1, ENSG00000287146, UFD1-AS1, C22orf39, UFD1, CDC45, CLDN5,
ENSG00000281548, TXNRD2, ARVCF, DGCR8, MIR3618, MIR1306, PRODHLP, AC007663.4, AC007731.5, ZNF74, SCARF2, MED15, ENSG00000229107, LINC01637, ENSG00000284130, P2RX6, SLC7A4, ENSG00000291240, LRRC74B, ENSG00000206145, ENSG00000290799, ENSG00000284665, CCDC116, PPIL2, AP000553.9,
RNA5SP493, TOP3B, ENSG00000263366, ENSG00000286129, ENSG00000232603, IGLVI-42, IGLVVII-41-1, PRAME, PRAME-AS, AC244250.1, IGLV3-19, ENSG00000274381, IGLV4-3, BCR, BCRP8, FBXW4P1, RN7SL263P, ENSG00000215478, ZDHHC8BP, ENSG00000225413, ENSG00000224277, CHCHD10, MMP11, SMARCB1, SLC2A11,
AP000350.5, ENSG00000251357, MIF, SPECC1L, ENSG00000215464, SPECC1L-ADORA2A, SNRPD3, GUCD1, LRRC75B, SGSM1, LOC105372969, ENSG00000285690, IGLL3P, ENSG00000231466, GRK3, GRK3-AS1, ENSG00000231933, SEZ6L, LOC105372971, ASPHD2, HPS4, SRRD, TFIP11, TFIP11-DT, TPST2,
MN1, PITPNB, TTC28-AS1, ENSG00000277460, TTC28, HSCB, CHEK2, XBP1, Z93930.2, ZNRF3, KREMEN1, AL031186.1, RASL10A, AP1B1, ENSG00000290778, NIPSNAP1, CABP7, CABP7-DT, ASCC2, TBC1D10A, SF3A1, CCDC157, SEC14L3, SEC14L4, SEC14L6,
ENSG00000225774, DUSP18, AC005005.3, SELENOM, PIK3IP1, ENSG00000228839, DRG1, EIF4ENIF1, AL096701.4, DEPDC5, RFPL2, SLC5A4-AS1, RTCB, TIMP3, LARGE1, LINC01399, TOM1, AL008635.1, HMOX1, MCM5, RASD2, RBFOX2, APOL2, MYH9, MYH9-DT,
TXN2, FOXRED2, TST, IL2RB, ENSG00000235237, ELFN2, CARD10, CDC42EP1, GGA1, PDXP-DT, PDXP, LGALS1, ENSG00000100101, NOL12, H1-0, GCAT, ANKRD54, MIR658, POLR2F, C22orf23, SOX10, PICK1, SLC16A8, TMEM184B, CSNK1E,
KCNJ4, KDELR3, DDX17, DMC1, CBY1, FAM227A, JOSD1, GTPBP1, SUN2, DNAL4, CBX6, CBX7, AL031590.1, LOC124905119, MGAT3, MIEF1, RPS19BP1, SACK1F, TNRC6B, ENSG00000261202, ADSL, ENSG00000284431, SGSM3, RBX1, ZC3H7B,
ACO2, TOB2, ENSG00000289841, PHF5A, PMM1, CCDC134, SHISA8, SEPTIN3, PHETA2, NDUFA6, NDUFA6-DT, AL021878.2, LINC01315, SERHL, SERHL2, RRP7BP, CYB5R3, A4GALT, PACSIN2, TTLL1, MCAT, TSPO, Z82214.1, SCUBE1, MPPED1,
SULT4A1, PNPLA5, PNPLA3, SAMM50, PARVB, LINC00229, PRR5, PRR5-ARHGAP8, ARHGAP8, PHF21B, NUP50, NUP50-DT, KIAA0930, UPK3A, SMC1B, RIBC2, FBLN1, ATXN10, WNT7B, ENSG00000231711, ENSG00000182257, ENSG00000241990, AL121672.3, ENSG00000289044, ENSG00000197182,
MIRLET7A3, CDPF1, ENSG00000289858, PKDREJ, TTC38, GTSE1, GTSE1-DT, TRMU, CELSR1, ENSG00000288754, TAFA5, Z97192.1, Z97192.4, BRD1, ZBED4, BX539320.1, MIR6821, TTLL8, MLC1, PANX2, SELENOO, TRABD-AS1, ENSG00000273137, HDAC10, MAPK12,
MAPK11, PLXNB2, SBF1, ADM2, NCAPH2, LMF2, TYMP, CIMAP1B, CPT1B, CHKB, CHKB-DT, MAPK8IP2, ENSG00000251322, RABL2B, RPL23AP82, CHL1, ENSG00000224318, LINC01266, CNTN4, ENSG00000288831, LRRN1, ITPR1, ITPR1-DT, LOC124906209, BHLHE40,
EDEM1, AC026202.3, LMCD1, ENSG00000227110, RAD18, THUMPD3, AC026191.1, SETD5, THUMPD3-AS1, LHFPL4, ENSG00000235338, MTMR14, CPNE9, OGG1, CAMK1, TADA3, ARPC4, ARPC4-TTLL3, TTLL3, RPUSD3, JAGN1, PRRT3-AS1, PRRT3, EMC3, ENSG00000291224,
AC022007.1, FANCD2, ENSG00000291078, FANCD2OS, VHL, IRAK2, ATP2B2, SLC6A11, SLC6A1, ENSG00000287964, HRH1, ATG7, VGLL4, SYN2, TIMP4, PPARG, TSEN2, MKRN2, RAF1, ENSG00000290072, FBLN2, FGD5P1, CHCHD4, XPC, LSM3,
GRIP2, LINC02011, NR2C2, FGD5-AS1, MRPS25, CAPN7, COL6A4P1, EAF1, METTL6, ANKRD28, AC090945.1, GALNT15, RFTN1, PLCL2, TBC1D5, LOC105376975, ENSG00000287069, RAB5A, EFHB, SGO1, ENSG00000231304, ZNF385D, UBE2E2, UBE2E2-DT, ENSG00000223791,
RARB, NGLY1, OXSM, LRRC3B, ENSG00000225386, SLC4A7, ENSG00000271943, EOMES, CMC1, RBMS3, TGFBR2, GADL1, OSBPL10, ZNF860, GPD1L, CMTM8, AC097639.1, CMTM7, CMTM6, TRIM71, GLB1, TMPPE, SUSD5, FBXL2, LOC124909362,
UBP1, PDCD6IP, PDCD6IP-DT, ARPP21, STAC, DCLK3, TRANK1, MLH1, EPM2AIP1, GOLGA4, GOLGA4-AS1, CTDSPL, ITGA9-AS1, ENSG00000290076, DLEC1, ACAA1, MYD88, OXSR1, SCN5A, WDR48, SCN11A, LOC105377035, CX3CR1, AC099332.1, ENTPD3,
RPL14, ZNF619, ZNF620, ZNF621, ULK4, SS18L2, ENSG00000289558, KLHL40, CCDC13, HIGD1A, ENSG00000280571, ZNF662, GASK1A, ANO10, ENSG00000271192, AC006058.3, TOPAZ1, TCAIM, AC104187.1, ZNF445, ZNF852, ZKSCAN7, ENSG00000236869, ZNF501, KIAA1143,
KIF15, TMEM42, MIR564, EXOSC7, ZDHHC3, CDCP1, LARS2, SACM1L, ENSG00000230530, SLC6A20, ENSG00000288720, LZTFL1, AC099782.2, FYCO1, ENSG00000288717, ENSG00000226933, ENSG00000288724, LRRC2, ENSG00000206549, ENSG00000226074, ENSG00000284672, PRSS42P, PTH1R, MYL3, KIF9,
KLHL18, CSPG5, SMARCC1, MIR1226, MAP4, CDC25A, ZNF589, PLXNB1, ENSG00000164053, AC134772.1, PFKFB4, COL7A1, CELSR3, PRKAR2A, PRKAR2A-AS1, SLC25A20, P4HTM, LOC124909376, MIR425, MIR191, QRICH1, ENSG00000290315, USP19, RHOA, TCTA,
ENSG00000290318, DAG1, BSN, BSN-DT, RNF123, MST1, AMIGO3, GMPPB, IP6K1, INKA1, CAMKV, MST1R, AC105935.1, RBM6, RBM5, SLC38A3, ENSG00000232352, TUSC2, RASSF1, RASSF1-AS1, ENSG00000235058, NPRL2, CYB561D2, ENSG00000272104, TMEM115,
LOC101928965, CACNA2D2, C3orf18, HEMK1, CISH, MAPKAPK3, MANF, ENSG00000288988, DCAF1, RAD54L2, TEX264, LOC124906237, GRM2, GPR62, PCBP4, RPL29, POC1A, ALAS1, PPM1M, GLYCTK, PPP2R5CP, SEMA3G, NISCH, GNL3, PBRM1,
GLT8D1, SPCS1, NEK4, STIMATE, STIMATE-MUSTN1, RFT1, PRKCD, TKT, CACNA1D, CHDH, IL17RB, ACTR8, SELENOK, ENSG00000289063, CACNA2D3, WNT5A, WNT5A-AS1, ENSG00000240777, CCDC66, APPL1, HESX1, ENSG00000174840, AC092418.2, DENND6A, DENND6A-DT,
SLMAP, FLNB, ABHD6, FAM107A, CFAP20DC, ENSG00000243295, FHIT, PTPRG, PTPRG-AS1, SCAANT1, PRICKLE2, PRICKLE2-DT, ADAMTS9, MAGI1, SLC25A26, KBTBD8, AC020655.1, TAFA4, UBA3, FOXP1, LOC105377155, EIF4E3, GPR27, ENSG00000285708, PROK2,
LOC105377156, LOC124909396, SHQ1, PDZRN3, PDZRN3-AS1, ENSG00000278934, CNTN3, FAM86DP, LINC02018, ENSG00000272710, ENSG00000290410, ENSG00000241622, ZNF717, ROBO2, ROBO1, GBE1, CADM2, VGLL3, CHMP2B, HTR1F, LOC105377198, CGGBP1, ZNF654, LOC128031834, C3orf38,
ENSG00000234629, LINC00879, ENSG00000176243, LOC124909397, CRYBG3, ENSG00000282527, AC026100.1, CLDND1, CLDND1-AS1, CPOX, DCBLD2, AC091212.1, AC078828.1, ENSG00000184220, TBC1D23, AC129803.1, TOMM70, LNP1, TMEM45A, SENP7, CEP97, NXPE3, NFKBIZ, ALCAM, CBLB,
ENSG00000288848, ENSG00000239828, BBX, CIP2A, DZIP3, LOC124906382, NECTIN3, ENSG00000242242, PLCXD2, PHLDB2, ABHD10, SLC9C1, SLC35A5, ATG3, RMP64, NEPRO-AS1, BOC, SPICE1, ENSG00000285943, SIDT1, ATP6V1A, ZDHHC23, AC128687.2, AC092468.1, LINC03051,
B4GALT4, TMEM39A, POGLUT1, ADPRH, ENSG00000272967, COX17, GSK3B, GSK3B-DT, GPR156, PTOV1P1, RABL3, GTF2E1, STXBP5L, AC072026.2, POLQ, EAF2, IQCB1, ILDR1, FAM162A, MIX23, KPNA1, LOC107984000, PARP9, DTX3L, PARP15,
PARP14, SLC49A4, PDIA5, SEC22A, HACD2, ENSG00000239523, MYLK, UMPS, ENSG00000288713, ITGB5, SLC12A8, SNX4, OSBPL11, FAM86JP, LINC02614, AC092903.2, KLF15, CHST13, MCM2, PODXL2, ENSG00000285600, ABTB1, MGLL, KBTBD12, SEC61A1,
DNAJB8-AS1, ENSG00000244300, ENSG00000244065, ACAD9, CFAP92, EFCC1, JMJD4P1, RAB43, AC108673.2, CNBP, LOC105374101, COPG1, RPL32P3, MBD4, IFT122, PLXND1, TMCC1, TMCC1-DT, TRH, LOC124906284, ENSG00000249846, FAM86HP, COL6A5, COL6A6, ASTE1,
NEK11, NUDT16L2P, NUDT16-DT, NUDT16, DNAJC13, NPHP3, NPHP3-AS1, NPHP3-ACAD11, TMEM108, RNU6-678P, TF, AC080128.2, RAB6B, RYK, AMOTL2, ANAPC13, CEP63, ENSG00000288700, KY, EPHB1, AC016931.1, PPP2R3A, SLC35G2, ARMC8, NME9,
CEP70, FAIM, FOXL2, FOXL2NB, PRR23A, PRR23C, RBP1, CLSTN2, SLC25A36, SPSB4, LRRC78P, ATP1B3, TFDP2, XRN1, ATR, PLS1, PCOLCE2, PAQR9, PAQR9-AS1, PLOD2, PLSCR4, PLSCR2, ZIC1, ENSG00000242440, ENSG00000243347,
AGTR1, ENSG00000240216, RNF13, PFN2, ENSG00000244541, SELENOT, ENSG00000271711, ERICH6, ERICH6-AS1, ENSG00000244265, MED12L, P2RY1, RAP2B, AC117394.2, ENSG00000289885, MME, PLCH1, AC104472.1, SLC33A1, ENSG00000284952, LOC105374174, SSR3, ENSG00000240875, LEKR1, LINC02029,
PTX3, SLC66A1LP, SHOX2, RSRC1, MLF1, MLF1-DT, GFM1, LXN, RARRES1, LOC100287290, AC092943.2, IFT80, SMC4, TRIM59, TRIM59-IFT80, KPNA4, KRT8P12, PPM1L, ENSG00000260572, B3GALNT1, NMD3, SPTSSB, ENSG00000206120, MECOM, TERC,
Telomerase-vert, MYNN, PRKCI, CLDN11, ENSG00000285218, TNIK, ENSG00000279673, PLD1, NLGN1, RPL8P4, TBL1XR1, PIK3CA-DT, PIK3CA, ENSG00000240429, MFN1, GNB4, USP13, PEX5L, CCDC39-AS1, CCDC39, ENSG00000145075, LINC03184, FXR1, AC125613.1, SOX2-OT,
SOX2, ATP11B, ENSG00000240063, DCUN1D1, MCCC1, LAMP3, YEATS2, MAP6D1, AC131235.3, AP2M1, ABCF3, VWA5B2, CAMK2N2, PSMD2, FAM131A, THPO, CHRD, MAGEF1, LOC107986163, AC107294.1, AC107294.3, C3orf70, EHHADH, MIR5588, SENP2,
DGKG, DNAJB11, TBCCD1, RNU6-1105P, GPS2P2, EIF4A2, AC112907.3, SNORD2, RFC4, AC112907.1, MCF2L2P1, ENSG00000289971, P3H2, P3H2-AS1, GMNC, CCDC50, UTS2B, ENSG00000237653, FGF12, OPA1, EEF1A1P23, LINC02026, LOC102724877, ENSG00000289385, HES1,
ATP13A3, ENSG00000233058, ACAP2, PPP1R2, AC069213.1, ENSG00000289747, SDHAP1, RNU7-18P, PCYT1A, DYNLT2B, TM4SF19-AS1, ENSG00000272741, UBXN7, UBXN7-AS1, AC092933.2, PAK2, PIGZ, ENSG00000233487, DLG1, DLG1-AS1, SDHAP4, RUBCN, FYTTD1, LRCH3, DRC9,
LMLN, ENSG00000226435, ENSG00000291192, ENSG00000251535, AC079140.6, PIGG, ZNF721, SLC49A3, PCGF3, PCGF3-AS1, CPLX1, DGKQ, SLC26A1, AC019103.1, RNF212, AC092535.4, SPON2, CTBP1-AS, MAEA, UVSSA, NKX1-1, AC147067.1, SLBP, TACC3, TMEM129,
MXD4, SH3BP2, ADD1, NOP14, GRK4, HTT, MSANTD1, RGS12, DOK7, LRPAP1, LINC02171, FAM86EP, ENSG00000253917, OTOP1, LYAR, ZBTB49, CYTL1, STK32B, EVC2, CRMP1, JAKMIP1, C4orf50, JAKMIP1-DT, ENSG00000288588, WFS1,
ENSG00000286176, MRFAP1, ENSG00000284847, MRFAP1L2, LINC02482, LINC02481, GRPEL1, AFAP1, LOC389199, ABLIM2, ENSG00000290015, SH3TC1, HTRA3, GPR78, CPZ, ENSG00000258507, HMX1, ENSG00000284636, FAM86KP, ENSG00000284648, ENSG00000287154, HS3ST1, ENSG00000287778, RAB28, NKX3-2,
ENSG00000246095, CPEB2, FBXL5, ZBED11, ENSG00000288606, CD38, TAPT1, TAPT1-AS1, LAP3, MED28, MED28-DT, NCAPG, DCAF16, LCORL, ENSG00000286046, SLIT2, PACRGL, ENSG00000289849, ADGRA3, ENSG00000289201, DHX15, CCDC149, PI4K2B, SEPSECS, ENSG00000281501,
ANAPC4, SLC34A2, SEL1L3, RBPJ, TBC1D19, ENSG00000286596, LINC02506, ARAP2, ARAP2-AS1, NWD2, RELL1, TBC1D1, KLF3, ENSG00000231160, RNA5SP158, FAM114A1, MIR574, WDR19, ENSG00000249207, RFC1, ENSG00000224097, SMIM14, SMIM14-DT, ENSG00000180610, NSUN7,
ENSG00000287182, UCHL1, UCHL1-DT, LIMCH1, TMEM33, ENSG00000249771, ENSG00000285454, SHISA3, ATP8A1, ENSG00000260519, KCTD8, GUF1, GABRA2, ENSG00000249330, GABRA4, ATP10D, ENSG00000286294, NFXL1, TEC, SLC10A4, ZAR1, OCIAD2, CWH43, DCUN1D4, SGCB,
SPATA18, USP46, USP46-DT, SNORA26, DANCR, LOC107986281, MIR4449, AC104066.4, ERVMER34-1, RASL11B, FIP1L1, ENSG00000282278, CHIC2, ENSG00000287534, GSX2, ENSG00000244422, AC021220.2, TMEM165, SRD5A3-AS1, PDCL2, EXOC1, CRACD, SRP72, ENSG00000289393, HOPX,
SPINK2, AC069307.1, POLR2B, NOA1, IGFBP7, IGFBP7-AS1, AC111197.1, ADGRL3, LARP1BP1, EPHA5, EPHA5-AS1, ENSG00000270228, DCK, ANKRD17, ANKRD17-DT, RASSF6, ENSG00000250339, CXCL5, ENSG00000287037, MTHFD2L, AC093677.2, EREG, BTC, PARM1, RCHY1,
THAP6, STBD1, ENSG00000289515, CCDC158, SOWAHB, SEPTIN11, ENSG00000289586, CCNI, ENSG00000289496, CCNG2, ENSG00000289379, FRAS1, ANXA3, PAQR3, ENSG00000249307, ANTXR2, FGF5, BMP3, PRKG2, RASGEF1B, ENSG00000234568, TMEM150C, SCD5, SEC31A, THAP9,
THAP9-AS1, PLAC8, HPSE, ABRAXAS1, GPAT3, PLAG1P1, NKX6-1, CDS1, MAPK10, PTPN13, HSD17B11, PKD2, ENSG00000289034, AC131944.1, ABCG2, PPM1K, PPM1K-DT, PYURF, PIGY, PIGY-DT, HERC3, NAP1L5, GPRIN3, SNCA, SNCA-AS1,
CCSER1, SMARCAD1, SMARCAD1-DT, PDLIM5, BMPR1B, ENSG00000249599, UNC5C, ENSG00000271474, RAP1GDS1, ENSG00000214559, ENSG00000289532, TSPAN5, ENSG00000260641, H2AZ1, ENSG00000245322, BANK1, ENSG00000248161, LRRC37A15P, MANBA, SLC9B1, SLC9B2, CENPE, TET2, GSTCD, INTS12,
NPNT, GIMD1, PAPSS1, SGMS2, HADH, LEF1, LEF1-AS1, ETNPPL, MCUB, PLA2G12A, ENSG00000288913, LOC105377366, TIFA, NEUROG2, ENSG00000250966, ZGRF1, LARP7, CAMK2D, NDST3, METTL14-DT, METTL14, SYNPO2, ARLN, GTF2IP12, ENSG00000291203,
MAD2L1, ENSG00000250938, ENSG00000250344, QRFPR, SMIM43, PP12613, TRPC3, BLTP1, FGF2, AFG2A, NUDT6, ENSG00000251526, AC097462.3, PLK4, LARP1B, SCLT1, C4orf33, LINC02377, PABPC4L, SLC7A11-AS1, ENSG00000248795, ELF2, ENSG00000288785, MGARP, NDUFC1,
NAA15, LOC124900188, ENSG00000145391, AC112236.2, MAML3, SCOC, ENSG00000196951, TBC1D9, ENSG00000273472, IL15, SMARCA5, ENSG00000245112, GUSBP5, FREM3, ENSG00000249741, HHIP, HHIP-AS1, ZNF827, SLC10A7, ENSG00000288998, POU4F2, PRMT9, ARHGAP10, NR3C2, ENSG00000287292,
DCLK2, RNU7-194P, LRBA-AS1, LRBA, SH3D19, FHIP1A, FHIP1A-DT, FBXW7, MIR4453HG, MIR4453, FHDC1, ENSG00000287642, TRIM2, ENSG00000288637, TMEM131L, TLR2, RNF175, SFRP2, DCHS2, LRAT, GUCY1A1, PDGFC, ENSG00000250622, GLRB, PPID,
FNIP2, NAF1, NPY1R, NPY5R, FAM218A, TRIM60, LOC100420386, MSMO1, CPE, TLL1, DDX60L, PALLD, AC080188.1, HPF1, ENSG00000198948, AADAT, GALNTL6, HMGB2, ENSG00000288728, HAND2-AS1, HAND2, LINC02268, HPGD, ENSG00000251584, WDR17,
SPATA4, VEGFC, NEIL3, AGA, AC108169.1, ENSG00000177822, AC108142.1, WWC2, WWC2-AS2, CDKN2AIP, TRAPPC11, RWDD4, STOX2, AC107222.2, IRF2, AC099343.2, IRF2-DT, AC099343.4, CENPU, HELT, AC093824.2, CFAP97, LRP2BP, ANKRD37, UFSP2,
CFAP96, FAM149A, FAT1, ZFP42, ENSG00000180015, FRG1, FRG1-DT, RNA5SP174, LRRC14B, ENSG00000248925, PDCD6, PDCD6-AHRR, ENSG00000221990, SLC9A3-OT1, ENSG00000225138, TPPP, ENSG00000289088, ZDHHC11B, LOC124906471, ZDHHC11, AC122719.3, AC116351.2, NKD2, SLC6A19, CLPTM1L,
ENSG00000286388, LINC01511, MIR6075, ENSG00000271119, ENSG00000291055, ENSG00000188002, SDHAP3, ENSG00000250417, IRX4, IRX4-DT, LOC124901165, IRX2, ENSG00000289075, ENSG00000248118, IRX1, ADAMTS16, ADAMTS16-DT, ICE1, ICE1-DT, MED10, ENSG00000287031, UBE2QL1, NSUN2, SRD5A1, ADCY2,
CFAP90, MTRR, FASTKD3, AC116361.1, LINC02226, MIR4458HG, AC091965.1, LINC02199, ENSG00000279698, SEMA5A, SNHG18, CCT5, ATPSCKMT, CMBL, MARCHF6, MARCHF6-DT, ROPN1L, ENSG00000250600, LINC02213, ANKRD33B, ENSG00000250106, CTNND2, LINC01194, LOC105374655, OTULINL,
OTULIN, OTULIN-DT, FBXL7, MARCHF11, ENSG00000250448, ZNF622, ENSG00000289112, RETREG1, RETREG1-AS1, AC022113.1, MYO10, BASP1, BASP1-AS1, LINC02218, ENSG00000250715, ENSG00000274832, ENSG00000214132, CDH18-AS1, ENSG00000245662, ENSG00000251273, CDH6, MTMR12, ZFR, ENSG00000249360, RXFP3,
ENSG00000250914, ENSG00000250767, RAI14, AC025754.1, TTC23L, TTC23L-AS1, DNAJC21, UGT3A1, SKP2, LMBRD2, CPLANE1, CPLANE1-AS1, WDR70, GDNF, ENSG00000248587, EGFLAM, MIR3650, OSMR, ENSG00000249740, PTGER4, ENSG00000289540, CARD6, OXCT1, ENSG00000248668, GHR,
AC008875.3, ENSG00000286656, ENSG00000289206, AC008875.1, ENSG00000251131, NIM1K, HMGCS1, C5orf34, AC114956.1, NNT, ENSG00000248092, MRPS30, MRPS30-DT, HCN1, EMB, PARP8, ENSG00000289056, AC008808.1, LINC02106, ISL1, ISL1-DT, PELO, ITGA1, PELO-AS1, ITGA2,
ITGA2-AS1, MOCS2, MOCS2-DT, FST, LOC124900976, CDC20B, MIR449C, PLPP1, SLC38A9, SETD9, MIER3, GPBP1, ENSG00000289152, PDE4D, PDE4D-AS1, ERCC8, NDUFAF2, ENSG00000288936, ZSWIM6, KIF2A, ENSG00000288643, DIMT1, IPO11, HTR1A, RNF180,
RGS7BP, SHISAL2B, NLN, SGTB, ERBIN, ENSG00000269961, SREK1, AC025442.1, MAST4, ENSG00000229666, PIK3R1, CENPH, ENSG00000280187, KGD4, BDP1, ENSG00000253536, MAP1B, PTCD2, TNPO1, ENSG00000249085, TMEM171, LOC340090, ENSG00000249149, ENSG00000247993, BTF3,
ENSG00000272525, ARHGEF28, HEXB, ENC1, NSA2, GFM2, FAM169A, ENSG00000271714, AC116337.4, GCNT4, CERT1, POLK, ANKDD1B, SV2C, ENSG00000248127, F2RL1, ENSG00000289924, CRHBP, AGGF1, ENSG00000285000, PDE8B, OTP, TBCA, AC108482.2, AP3B1,
SCAMP1, SCAMP1-AS1, LHFPL2, DMGDH, BHMT2, BHMT, CMYA5, SERINC5, ENSG00000288741, FAM151B, FAM151B-DT, ANKRD34B, MSH3, DHFR, RASGRF2, ENSG00000251450, ZCCHC9, CKMT2-AS1, ACOT12, ATG10, EDIL3, EDIL3-DT, RASA1, ENSG00000289462, ENSG00000245526,
MEF2C-AS2, ENSG00000289008, MEF2C, MEF2C-AS1, ADGRV1, AC123595.1, AC123595.2, ARRDC3-AS1, ARRDC3, NR2F1, MIR2277, SLF1, KIAA0825, AC025766.1, ARSK, SKIC3, GPR150, GGCTP1, CAST, RGMB-AS1, CHD1, LOC100289230, FAM174A, FAM174A-DT, SLCO6A1,
PAM, NUDT12, EFNA5, ENSG00000272523, ENSG00000289260, FER, PJA2, ENSG00000253224, SLC25A46, CAMK4, STARD4, STARD4-AS1, NREP, EPB41L4A, MCC, YTHDC2, KCNN2, TRIM36, PGGT1B, AC008494.3, CCDC112, FEM1C, ENSG00000251118, CDO1, LVRN,
COMMD10, ENSG00000271918, SEMA6A, SEMA6A-AS2, LOC124900192, CATSPER2P2, DMXL1, ENSG00000249494, HSD17B4, SNCAIP, ENSG00000272139, SNX2, SNX24, PPIC, PRDM6, PRDM6-AS1, CEP120, AC113398.2, LINC02240, GRAMD2B, C5orf63, ENSG00000279446, ENSG00000214743, AC011416.3, MEGF10,
MEGF10-DT, PRRC1, SLC27A6, ADAMTS19, ENSG00000249421, CHSY3, ENSG00000251680, AC063976.1, PDLIM4, SLC22A4, RAD50, KIF3A, CCNI2, SEPTIN8, SOWAHA, GDF9, UQCRQ, FSTL4, C5orf15, VDAC1, AC008608.2, XTBD1, SEC24A, CAMLG, C5orf24
